# melanosome transport (GO:0032402)

Organism: Mus musculus
Source: miEAA, GO Annotations indirect mature

microRNAs (58):
- mmu-miR-10a-5p
- mmu-miR-10b-5p
- mmu-miR-1191a
- mmu-miR-1195
- mmu-miR-1199-5p
- mmu-miR-124-3p
- mmu-miR-125a-3p
- mmu-miR-15a-5p
- mmu-miR-181a-5p
- mmu-miR-185-5p
- mmu-miR-1946a
- mmu-miR-1946b
- mmu-miR-19b-3p
- mmu-miR-290a-5p
- mmu-miR-291a-5p
- mmu-miR-291b-5p
- mmu-miR-292a-5p
- mmu-miR-298-5p
- mmu-miR-301b-3p
- mmu-miR-3069-5p
- mmu-miR-3082-3p
- mmu-miR-3087-3p
- mmu-miR-3089-5p
- mmu-miR-3097-3p
- mmu-miR-3100-5p
- mmu-miR-3110-5p
- mmu-miR-324-3p
- mmu-miR-329-3p
- mmu-miR-339-5p
- mmu-miR-340-5p
- mmu-miR-3470b
- mmu-miR-3473a
- mmu-miR-34a-5p
- mmu-miR-34b-5p
- mmu-miR-34c-5p
- mmu-miR-362-3p
- mmu-miR-362-5p
- mmu-miR-363-5p
- mmu-miR-380-5p
- mmu-miR-449a-5p
- mmu-miR-449b
- mmu-miR-449c-5p
- mmu-miR-450b-3p
- mmu-miR-466q
- mmu-miR-511-3p
- mmu-miR-5125
- mmu-miR-546
- mmu-miR-665-3p
- mmu-miR-706
- mmu-miR-709
- mmu-miR-717
- mmu-miR-741-3p
- mmu-miR-758-3p
- mmu-miR-804
- mmu-miR-876-5p
- mmu-miR-877-5p
- mmu-miR-882
- mmu-miR-9-5p
